Organism: Homo sapiens
Source: KEA3, STRING library
Content: functional partners from STRING

Associated proteins (2174):
SCN1A, SMAD4, BARD1, NUP133, PLK1, BMI1, SUV39H1, BTRC, PDE7B, RUVBL2, HSPA8, MECR, NUP205, STMN4, KIF5A, CDK15, ELAVL1, KIF19, TNFRSF10B, ATXN2, STAR, PDE5A, HFE, GRID2, IFT88,
ESPL1, PSMA5, MCMBP, RMI1, KIF1C, LRRC61, MYL12B, MNT, TNK2, ATR, EIF2S1, PMAIP1, PLK2, DSTN, PRKACG, SPOUT1, CXCR4, ANP32B, ENTR1, CNTLN, PSMD3, DKC1, VHL, ARID2, IL6,
CTSV, PDE2A, PTPDC1, H4C3, PSMB10, ZAR1, FKBP4, DCTD, H1-8, STK3, CEP63, BRAF, H3C14, GSK3B, GLI1, SEPTIN9, ZNF207, CD274, CEP164, BLOC1S2, SMAD2, FIGNL1, ARPC2, CORO2A, NFKB2,
CCT5, NFYB, NCAM2, PSME4, SMYD2, PDE6C, BANF1, CKAP2, HSPD1, HASPIN, CD44, FBXL13, KIF20A, SETD2, ANKEF1, SHH, ID4, FKBP15, SGO2, DAPK3, MBD3, RBBP8, TSC2, ATP9A, DUT,
DEPDC1, SPDL1, NF2, KIF16B, RUMY2, CCNJL, RFC3, H2BC11, BRIP1, CBX2, DAZL, PAX6, NECTIN4, SREBF1, MAP2K2, EPHA3, MAPK12, DCN, OGT, APOBEC3B, CDC42BPB, GINS1, RAD51B, RDM1, CBARP,
RNF2, KDM2A, BLM, EIF4ENIF1, PAK1, HLA-A, RASA1, KMT2C, BCL2A1, CLDN3, HMG20B, FYRD1, GSK3A, CAMK1D, MAP2K5, LMNA, UBE2N, E2F6, CCNG2, KPNA5, MYO1D, MCIDAS, GPSM2, PPP4R1, PSMB3,
KPNA6, CIP2A, CDKN3, NGDN, NDC1, ACTR1A, RANBP3, MAP2K7, HELLS, FOXA1, WDR62, FGFR1, ETS2, PALB2, ANKRD49, PDE6A, PTTG1, PPAT, MYH7B, IDH1, CCT6A, RAD52, TLR4, BTK, SHCBP1,
PDPK1, RAB5IF, SRSF4, NUAK1, DACH1, TBC1D10A, ESCO1, FLT3, ADCY10, STAT5B, ZFP36L2, CDC14A, PPP2R3C, SMYD5, MRE11, PRKAR2A, IFI16, HPGDS, PSMD4, DARS2, GTF3C2, S100B, PPP4C, GJB3, FANCG,
PSMD7, MYH8, CEP152, LHCGR, LRWD1, PRKAR1A, WWC1, NAIP, G2E3, TTF2, GCK, EML4, LARP7, PDIK1L, FBXL12, WNT3A, LRRCC1, SETDB2, H4C15, LRRC23, MCRIP2, ERCC6L, KPNA1, SFN, MYCN,
MXD3, ARHGEF2, GLIPR1, MITF, PKD2, ATAD5, RAB8A, LYAR, WEE1, SMC1A, PRKAA1, STMN1, RUMY4, PARN, RPS3A, ABCG2, PDCL, SHC1, HRAS, NSMCE2, PLK5, H4C6, MAPK9, ERBB3, LCK,
TBX10, INPPL1, TBCE, ANKDD1B, NINL, FBXL19, ZP4, DNAL1, DHFR, RP1, EMSY, ANKRD53, NUMA1, EDN1, E2F7, ATP9B, RPLP2, RPS27A, DIAPH1, DRC3, CDK20, BIRC5, UBC, LONRF2, YY1,
UGDH, TOP3A, NFKBIA, HDAC4, ANK1, SYNGAP1, DNAJC6, POTEF, PFDN4, PDCD4, ASCC1, LRRK2, CSNK2A2, NCK1, HDAC2, DCTN3, YARS1, WWC3, TUBA1A, KMT2A, SKA1, PARP2, ANAPC11, GAK, TOMM34,
CDC34, PSMC3, JUN, PPP1R11, USP2, SUPT20H, PPP6C, DNAAF11, PRKX, FANCA, RB1, RPGR, HSPE1, UHRF2, RAB25, TNF, PSMA3, PAK5, G3BP1, NEIL3, POU4F3, MEX3C, DOK5, DUSP28, CRB2,
TK1, ORC5, TPR, H3C11, H2AC20, B2M, TRAP1, STAG2, H2BC26, TEAD2, CBLN4, TP63, CHEK2, ARMC1, STAT5A, GEN1, TPTE2, CNOT2, DUSP19, HNRNPA1, PPIL1, PTPN23, DCTN2, NAXD, HSPA9,
CDCA7, FGF2, TUBGCP2, PSMC1, NUMBL, CXCL8, WDR35, CDKN1C, PFKM, TCF3, KDM2B, KLHDC9, PSMB9, MYH11, GART, KIF13B, H2BC15, SPOP, TIMELESS, DUSP3, CHTF18, MRPL16, CSTF1, H3C8, MAD2L1,
HDAC5, NONO, RANBP9, DSCC1, CDC42BPA, CCNE2, SDCCAG8, NGFR, SETD1B, CDCA7L, MC3R, ZNF639, PLAU, DHX16, UBE2I, PPEF1, TIPIN, CLK2, PARD3, H2AC6, ZNRD2, HEY2, HMGB3, MAPK8, DUSP29,
ECT2, CLSPN, RHOA, TERT, PSRC1, PMEL, PSAT1, CENPB, CTNNAL1, SSNA1, UBXN2A, ARHGAP36, H2BC9, CSF2, CDK6, PAX4, PTBP1, GADD45A, KIT, PHLDA1, ERH, PIM2, ENO1, CLIP1, ESCO2,
CARM1, CNOT9, GLI3, LAMA3, AUNIP, SLAMF1, DNAJC9, KIF27, KIF1B, MOK, PARP3, MDM2, PRKN, SACK1D, WDR73, MPHOSPH9, EIF2AK3, TUBA1B, HAUS5, GABPB2, WAPL, RWDD2A, CENPC, PSKH2, SMC4,
TOPORS, INSC, EEF1A1, MCM7, ZWILCH, TSSK2, KIFC1, STAT2, TCEAL2, PIK3CG, BRD1, NSD1, NOTCH2NLA, KIF14, CENPF, TNS3, FGFR3, HLA-B, CTCF, RASSF1, H3C13, HLA-DQB1, GRIK4, SKP1, E2F1,
TRIM59, RBM47, AFP, ATIC, CDK5RAP2, EIF4EBP1, IP6K3, PLD2, KAT6B, HLA-DQB2, USP16, RNASEL, ODC1, YAP1, NASP, KIF24, PPP2R5A, ANKDD1A, CEP135, H3C1, MKNK2, FYN, NUP107, MYO1H, ING3,
ARL4D, CDK3, KIF11, MAD2L2, CCP110, KPNB1, ORC3, FBXL15, CEP57, FBXL17, SEPTIN2, SPIN1, KIF3A, SMAD5, ITGB3BP, DNMT3A, DAXX, RALA, HMGB1, NEDD9, UNG, DNA2, FOXP1, NPAT, FIRRM,
H2BC8, PRAME, ZCCHC7, MDC1, WDHD1, PSMC3IP, S100A9, STYXL1, RFC5, BECN1, GINS3, H3-7, TOP2B, HSD3B1, TWIST1, MRGBP, RAN, PLK3, VHLL, DUSP15, MYO9B, KHDRBS2, GOLGA7, AXIN1, H3-3B,
TYMS, SEPHS1, DISC1, KIF4B, PIM3, AURKC, SNCA, NDE1, MCM10, PYCR1, MOB1A, CDK16, CDC27, ANAPC15, RNASEH2A, SPAST, NDC80, TMPO, ORC4, RBM12B, AAK1, FOXF1, EIF4G1, SLBP, CEP55,
PRDM10, STIL, RAC2, PSMD12, SMARCC1, RPA1, IGF2BP3, DDB1, XRCC3, RALBP1, PTEN, TRRAP, MAP3K8, CDC26, NCAPD3, ANKAR, MGME1, MYH9, H4C12, H3C15, ATAD2, E2F3, NOTCH3, HDAC10, PTP4A3,
ORC6, SCD5, NCAPG, ATF7IP2, PSMB6, CDC42BPG, IGFBP1, KRAS, PSMD9, CHMP4B, OTUB1, FOXO3, OIP5, USP10, KIF1A, NLRP5, PPP1CC, OAZ1, ITPKB, TOX3, CDCA5, MYLK4, RAI1, ANK3, PIF1,
ADAM9, DMP1, AMER1, MAPK6, AURKB, NLRP2, SFXN1, MAPRE1, FBXL6, CETN1, TYR, KIF22, TMEM97, CDK2, EIF4E, NUF2, ZP3, CDYL2, CBX5, BCAR1, SOD2, H3C4, DUSP23, HARS2, TENT4A,
NKAP, PCNT, TXNL4A, YBX2, INTS14, MAP3K19, VPS72, DUSP16, PSMD8, GPR179, IRAK4, PPL, EPS15, IP6K1, MIS18BP1, CENPQ, NUP98, PSMA1, FBN2, TLK1, INSR, LRRC46, RIPK3, LLGL2, SLC25A16,
SLA, CDC42, BIVM-ERCC5, NDEL1, SETD7, CSNK2A1, CDK8, FKBP1A, PEG10, CEP97, KNG1, NEK2, CUL3, CENPP, GAPDH, ICE2, ERCC5, NEDD1, OOEP, ANKLE1, RNMT, RAD21L1, LYZ, RANBP1, PUM2,
ASB7, CSNK1D, WDFY2, NIPBL, OLAH, FBXO39, MGMT, ETV5, NF1, GJB4, SNRPG, MAP2K6, MMS22L, FAM181A, ACTL6A, TFAP2B, MSH5, YWHAG, H2BC13, RBX1, GCNA, HJURP, H2BC18, PRKCZ, ARL13B,
RNF4, GJB6, SMARCD1, REEP4, TONSL, SOX30, CTNNBL1, IGF1R, LRRC56, NEK7, DROSHA, FUS, NDRG1, UBA1, MTDH, ACTA1, RANBP2, AKAP9, STX3, NUP35, CD24, EHD2, SKP2, SYMPK, DTL,
GDF9, TRIM24, RRM1, CLEC2B, IBSP, CHAF1A, ING4, MYC, SMAD1, KAT2B, PSMB2, LSM4, PSMD11, NES, IMMT, H4C14, POLA2, EBNA1BP2, BCAS1, IRS1, CPEB1, ASF1A, ISG15, TFRC, GPSM1,
SMYD4, SRPK1, CEBPB, SFI1, HTR1A, AHCY, KIF26B, PA2G4, CDH2, NMU, PSMB11, PTPN1, CEP250, RTF2, SLF1, IDH2, RACGAP1, CHEK1, PLK4, NT5M, MAGEB3, NSD3, TEDC2, PGK1, ATP1A2,
CENPM, MAST2, PPP2CA, MGAM, STX2, ZMAT3, RALB, TUBB4B, BMP2, PSMA4, PAICS, MYCBP, TK2, APEX1, REST, CDC25A, TMPRSS2, SEPTIN7, MMP9, DUSP14, ALDH1A1, ARHGEF39, STAG3, BUB1, PRDM14,
BLK, KIF13A, CEP76, LDLR, CDC25C, FADD, MOS, RECQL4, MCPH1, DCAF10, LATS2, MED26, SAAL1, STAMBPL1, PSMB5, TOM1L2, SCML2, CEP43, CEP128, TNS1, NUDC, ID1, SRL, DHX9, LIPT1,
UBE2A, VCL, BTG2, KLHL18, GATA3, GSTM1, KIF18A, H2AZ2, DEPDC1B, SIN3B, JAK2, PIGG, H2BC17, RPLP0, CTNNB1, PCGF3, GOLT1A, FANCD2, MDP1, PPP3CA, PDE10A, DIAPH2, MSH2, PRMT1, RPA2,
DDX17, MAP2K3, OR8I2, H2BC14, STAT1, PARD6G, CETN3, CHMP4C, IL2, SCUBE2, MACROH2A1, EML1, CNTRL, DLGAP5, MTUS1, SMARCC2, MAP3K14, HMGA2, BIRC7, CCNI, PTPRU, NTS, GMPS, KIF7, CRKL,
POLD2, ERBB4, CACNA1A, CCT2, LIN28A, SUMO2, LGR5, SKA2, LMNB2, STS, ROCK2, LIN28B, NUCLEOLIN, PSMD6, MUTYH, LIN54, AGR2, LRRC49, SUMO1, SLC13A3, LRRC43, ANKRD61, KLK3, CHFR, MYH7,
TNS2, PPP3CB, KIF23, SLIT3, PRIM1, TCF19, GMNN, RBBP6, NKX1-1, TFF1, KIF3B, EEF1A2, USP1, RAD54L, CREB1, CTTN, SIRT4, PASK, ASH1L, CDK18, AR, MUCL3, SNRNP40, WDR5, MTFR2,
PPM1G, DMPK, DUSP5, CENPI, GJA1, CASP9, ERBB2, JAG1, SH3GL1, MAPK10, USP3, ELAVL2, WWC2, KMT2E, SIRT5, KIAA1614, RUMY1, CDC16, HLA-DRB5, NOS3, NSD2, MAX, TAF5, INVS, NPM2,
RTF1, KRT19, PRC1, PBRM1, PAFAH1B1, DDX39A, RFC4, TP53RK, CFL2, RARG, UBE2C, PAX3, RGCC, PNP, KPNA7, KRT14, FBXO43, CSNK1E, CDC6, LRR1, ACTL8, H2BC5, LIN9, MOB1B, SUV39H2,
KIF15, MSH6, NSFL1C, NIN, ZWINT, TCP10L2, NEK9, CCNH, MYL9, TIMCC, TUBG2, SART1, CASP3, PCNA, MET, SIL1, GJC1, USP45, CCND2, GLI2, NFXL1, TNKS, OR5A1, FCGR1BP, PTPN11,
UHRF1, SPAG6, CRB1, STAT3, MELK, LRRC59, GTF3C4, CMC2, STK33, TLK2, YWHAZ, PPP1R2, ACTA2, NKAPL, POLE2, SERPINE2, HAUS2, RND3, TACC2, CLDN6, GJC2, CEP120, CDC23, PSMA7, PSME1,
CASP14, MAPK1, TPX2, TRAIP, TOX2, TOGARAM2, ADRM1, RPS19, KNL1, MAFA, PSMC2, PSMD13, BYSL, CBX4, MYT1L, RCC1, CCNG1, PARP1, ANKRD60, PPP2CB, POLQ, PRKCI, PFDN6, KIFC2, STK25,
SRSF5, VIM, NEK3, NR3C1, CELF1, FMN1, FOXO1, DPPA5, TCP10L3, PTX3, H4C16, SIRT2, YES1, CDCA4, CUL1, CDC7, ACTB, NUP43, KNTC1, XRCC6, PSMD2, CEP78, APAF1, CHMP4A, NR1H4,
HCK, H2AZ1, MTHFD2, CDK14, NTRK1, CDCA3, SMARCA4, RAF1, GCNT2, ANKRD65, SMC1B, MYH1, ELOF1, ILF3, TARS1, UMPS, ARHGAP12, NCAPH, CIMAP3, ARHGAP15, AXL, KIF17, NCAM1, PRIM2, CDKN2C,
FIGN, ARL3, KIF21B, CDT1, ASF1B, PCP2, NOTCH4, ELF1, PNCK, RPL38, AMBP, DUSP26, SRSF1, LLGL1, KIF26A, PDE4DIP, TOPBP1, EP300, EZH2, PHGDH, CEP41, WDR12, AKTIP, TBC1D2, SF3A3,
UBE2U, PCGF6, TGIF1, LRGUK, H2BC4, GNAS, TRIP13, ARPC1A, RPA3, HNRNPD, NUDT1, TEN1-CDK3, EIF4A1, DEK, PSMB8, CLTC, NEDD8-MDP1, ASH2L, CNBD2, MCM8, SUMO4, EEF2, STK4, FABP5, TSSK1B,
PGK2, CCNP, MAD2L1BP, KRT8, SCYL1, RAB23, E2F2, REL, PDSS1, DUSP13B, LRRK1, STK38, CEP192, CLASP1, DLL3, CSTF2, MAPRE2, SPAG1, SREBF2, DYNC1I2, RPS25, MAP1A, PPP6R2, SRSF9, EPHB2,
LIMD1, ANAPC16, TGIF2, H4C7, RAD51C, PTPA, PDE4B, CDK9, CYCS, CDKL1, PMCH, TFDP1, CDKN1B, POC1B, KPNA3, RRAS, PALS2, PIK3R3, FLII, EPHA2, SRRM4, BRIX1, FN1, CKAP5, CENPE,
PPP5D1P, DUSP1, CENPO, INHA, PDE7A, KIF21A, PTPRC, DNTT, ALYREF, NOS2, DVL2, IPMK, H2BW2, FBXW7, SETBP1, MAST1, ACTG1, ANAPC4, CSK, IARS1, CENPN, LRRIQ1, FAM209A, PHC3, MAP2K1,
SNRPF, STYX, LRRIQ3, PI4KB, DUSP10, STX11, PPP1R13L, EZH1, NCAPH2, PRKAR1B, GABPB1, RNASE1, H3C7, SRXN1, HLA-C, ALMS1, EWSR1, CFL1, ABCG5, CCNO, TRIB3, CDX2, TTK, AKT2, TRIM13,
CDK1, ATP5PB, KY, SPO11, FZR1, STARD9, MCRS1, STK16, RPS6, PNISR, KMT2B, PROM1, PRMT5, MAGEA3, SNRPD1, H2AX, CCNE1, SQLE, CTLA4, CNOT12, AKT3, STK24, WEE2, SIRT7, WRN,
ARHGAP9, PIN1, RIC3, STK26, CSE1L, POLE4, RASD2, HCLS1, CEP72, RET, SOX3, NUP37, TCERG1, ANP32E, SSH3, KDM1A, PCSK9, NCAPD2, TCF20, KIF4A, DTYMK, PSMC4, MRPS35, MIS12, PPP3CC,
HSP90AA1, JAG2, PSMD5, MYH3, GATA1, BCAR3, IPO4, TUBGCP6, HSPA1A, NOC2L, KAT5, KMT2D, RPRD1B, CKAP2L, HIF1A, MIS18A, MYB, EHD3, CPEB3, DNAAF1, CEBPA, UBE2E1, BIRC6, MCM6, STK38L,
F2, HTR7, MAPT, PPP2R5D, MCM4, ANLN, ANXA5, NME1, TNP1, CENPW, SMYD1, TP53, ZEB1, SOX9, EME1, MDM4, ANAPC2, PPP2R1A, PPP2R5B, GPC3, CDKL4, SYP, BCL2L11, ANAPC10, SMARCB1,
PARD6A, PSMA2, TNKS2, MBP, PRKACB, STK39, HDAC6, H2BC1, CALCA, RAD51AP1, OXSR1, PRR11, CDK17, RPS3, DUSP22, ANKRD44, TUBGCP3, TARBP2, EIF3A, NCAPG2, PHF6, KCNJ5, SCD, TUBB4A, KCTD12,
ANK2, RNFT2, HSP90AB1, BUB3, DAB2, FBXL7, EMG1, CCDC34, TSC1, CCND3, TROAP, PPP1R14B, LIG1, H2BW1, DIAPH3, CACNA1E, FGF1, GJB1, SMAD3, HDAC9, CDC37, FBXL9P, ANKRD28, NKX3-1, NIM1K,
MCM2, LRPPRC, GJA3, SNAI1, SAE1, ITPKC, FMNL1, PBK, NUMB, AKT1, IFT20, NAP1L1, HGH1, CBX8, SLC2A1, NCOR1, H3-4, BCL2L12, KIF5B, PKMYT1, PARD6B, SMC5, H2BC10, MAP2K4, HDAC1,
ECT2L, LRRC9, REC8, PDE4C, STK17B, LEF1, KDR, AFG1L, GCNT7, PSKH1, IQGAP3, FBXL4, PDE4A, H4C13, TSSK6, APC, CDC45, SRSF3, PSMF1, MDK, RAD23A, AKAP12, MLH1, DNAJC11, STK11,
DDIAS, PIK3CB, MYO1A, PPP6R1, PRKDC, H4C9, DZIP3, PARD3B, TICRR, SPC24, CSN2, DBF4, BCL6, GTSF1, AURKAIP1, DUSP12, GTSE1, HACE1, MYL10, SARNP, MAP3K1, MYBL2, PPP1R3D, TERF1, FEN1,
REM1, CBX3, HEY1, HAUS3, NPY1R, NOP56, LHX3, NXF1, RAD54B, H3C6, RIPK4, AFG2A, PSMD14, EEF1E1, ZFHX3, SRSF6, NFKBIE, RHNO1, RAD23B, GRB7, CMSS1, CKS1B, MEIOB, KATNA1, BRCA2,
ANAPC7, BIRC3, MAPK11, DYNLT1, PIMREG, PSMA8, LRP8, PTPRD, ING2, IRAG2, ACTG2, DBNL, MCM3, ANKRD45, KIF12, HSD11B1, PPP1R12A, TLR3, MYT1, UBTF, PSMD1, CDCA2, INCENP, STIM2, CCNB1,
SHMT2, HSPA4, MYH6, CAMK1, IGFBP7, MTREX, ARHGAP32, PDE6B, SNW1, EHMT1, STK17A, BIK, RCC2, IGF1, CLDN1, LEP, SNRPC, IGFBP3, MED18, PARPBP, SNX9, KPNA2, SEM1, GJA10, MYL12A,
SPC25, NME1-NME2, WDR46, MAPRE3, TENT2, TUBA4A, MND1, IK, DHRS2, POLD1, DDX5, PSMC5, SRSF2, VCP, PDGFRA, GJA5, DYNLL1, MTMR4, TP73, JTB, STMN2, CCNA1, HGF, H4C1, KIF25,
MED12, KCNJ11, TACC1, MTHFD1L, RUNX3, MKI67, PML, PTK2, EXO1, CHRM3, PHKG1, RRM2, WNT5A, ESR1, ZW10, A1BG-AS1, RNF212B, KIF20B, PDGFRB, PRKAR2B, DIRAS3, STAMBP, DERA, SIRT3, DUSP6,
RASD1, AJUBA, ALB, NOTCH2, PUM1, CASP8, WDTC1, CPEB4, KCTD17, PRDM1, H4C11, CD6, ARHGAP6, DONSON, CPAP, KIF18B, PTK6, EGFR, ING1, SPAG5, HMMR, HMGA1, HAUS8, FIGLA, DRG2,
TUBD1, BIRC2, H1-6, PIDD1, POC1A, H3C12, MED31, ADRA2C, SRPK3, UCKL1, GINS4, PTGS2, SWT1, TFAM, CTH, CENPA, TACC3, MSH3, COIL, SVIL, CROCC, EGF, ETV4, GUCA1A, SLC1A5,
PIM1, ODF2, UBE2D1, CNOT7, BORA, PCBP1, ROCK1, OFD1, CPSF3, CAMK1G, GJD3, RRM2B, SKA3, H1-5, TCP1, HNF4A, LMNB1, CENPT, BRCA1, UBXN11, NUSAP1, PKDREJ, SETMAR, DUSP2, UBE2B,
LZTS1, CYP7B1, GJD2, SPON2, SOX18, GINS2, RNF141, PIK3CA, SAV1, HMGB2, E2F5, SSRP1, UBXN2B, SRC, BMP4, AK2, CLIP4, PHKG2, TXN, RICTOR, ZMYND15, CCNB2, RPS6KB1, CEP290, PSME3,
GABRB3, ACSF3, HLA-DRB1, MAPK13, IKBKB, NUP155, PRKACA, HNRNPK, PRKAA2, IGF2BP2, MAP3K2, FAM216A, PAK4, RELA, MYH10, RBM12, ENO2, FGF3, MOB2, FKBP5, RUVBL1, KCNK18, PPP1CA, TTC28, TUBG1,
UBA52, BAG1, CDC42SE2, SNRPA1, BCL2L1, XIAP, MCMDC2, PIK3R1, SIRT1, SSH1, CLDN4, KIF9, FMR1, CSNK2A3, GATA6, KIF3C, KMT5A, FOS, CDKN2B, ENSA, POU5F1, TLR2, KPNA4, MAPK15, DICER1,
CLDN9, NCOA3, CHRAC1, CDKN2D, BMP15, PPP1CB, PPRC1, HSF1, CENPK, TRIM74, ARHGEF7, PAK3, VEGFA, ERCC1, RAB10, ERCC4, GRB2, NANOG, NRG3, PPP1R7, RERG, CCNI2, MCL1, PSMA6, ABCB1,
MYL2, EPCAM, CHAF1B, ZNF280D, DUSP8, ATM, ARHGAP11A, H4C4, ING5, TSSK3, NPY4R, CNTROB, PCM1, ABCB7, CENPH, MAPK3, HSPB3, ARHGAP27, WTIP, RFWD3, CHGA, UBE2S, H4C8, ZKSCAN2, AMN1,
FBXL16, FOSL1, CEP70, RMI2, CDH17, PDE9A, CDC5L, H2BC7, SMC2, EHD1, FANCI, PHF11, PDE4D, TOGARAM1, UCHL5, H3-3A, PPP6R3, MUS81, TP53BP1, MAP9, RBM25, ABCG8, LEO1, MYCL, PI3,
DDX21, KAT6A, RAD21, UBE2L3, CHUK, FRK, PAFAH1B2, LYN, AREG, ASXL1, CCNF, CENPU, GAPVD1, SOX2, PDYN, XPO1, VRK1, BRD2, ORC1, GUSB, SRPK2, STX4, GGH, PSMD10, PCLAF,
MMP11, CDR2L, GIT1, SOX4, BRD4, CDH1, KIF6, ACTL6B, SSH2, ZNF217, PTCH1, ARHGAP45, H2AC18, H2BC3, CASS4, KLF4, ISL2, TAF3, H2BC12, KRT5, CTPS1, RARA, KLHDC2, NRAS, EZR,
TSSK4, H3C10, CDKN2A, CENPL, OR2S2, BRPF1, MTOR, PSMB4, IFT25, FBXL22, ARFGAP1, DAPK2, CKS2, ASPM, UBE2T, CBX1, KIF2B, INHBA, ABCC1, CYP24A1, H2AC17, SNRPB, ARHGAP19, CDC25B, NOTCH1,
S100A1, MYO1C, E2F8, CPEB2, CTR9, MAGOHB, SETDB1, ARID1A, KLHL20, NME2, UCK2, GJA8, SRSF8, SHMT1, MAPKAPK2, PDS5A, PSME2, RING1, ZNF367, PDE11A, ABL1, RBBP4, STYXL2, YWHAE, BCAS4,
CENPS, CDC20, RBBP7, IPO5, POLR2G, H3-5, MYO1B, CDYL, ARHGAP1, RUMY3, PAF1, INS, FBXO5, STX19, CCNA2, GCG, KIFC3, H2BC21, PXDN, GJA9, HAUS7, DNMT3B, CIT, POLE, USP7,
PARP4, SLA2, ARHGAP11B, E2F4, PGR, IKBKG, H4C5, TTC4, APPL1, CDC20B, AATF, USP21, SYNRG, RANGAP1, TGFB1, MMP2, PHF7, RAD18, MAD1L1, CCND1, NFKB1, NAP1L4, PPP2R1B, NNMT, RFC1,
H2BC12L, CYP19A1, HAUS6, LIMK2, INPP5E, OTUD7B, CDKN1A, H4C2, ACTC1, SLC39A8, FBXL14, TUBA1C, MAP3K3, KIF2A, HSD17B1, MAPK14, CAV1, DYNC1H1, HNRNPF, SMYD3, YBX1, IGF2BP1, TOP2A, OPTN, PHOX2B,
SMC6, SDC1, FABP7, NUP85, HIRIP3, TCOF1, CTCFL, SAPCD2, ILF2, TOP1, PDCD5, ESM1, TUBB, PPEF2, SGO1, RAD17, PPP5C, CDK7, FKBP2, ATRX, PDS5B, SLC2A4, RBL1, ILK, PAK2,
LIM2, MTHFD1, STK32A, ADA, PHLDA2, IGF2, NUDCD1, SDHC, GJB5, AIMP2, DNMT1, UBB, PSMB7, HAT1, BIRC8, H3C3, SASS6, ZNF707, LIG4, MKRN2OS, LIMK1, KNSTRN, EDNRA, DRC11L, SGK3,
CAMK4, MYG1, BUB1B, DYRK1A, CDKL2, PPM1D, H2BC6, DCK, H1-0, IFT27, ASCL2, FOXM1, EPM2A, TFAP2A, ZMAT2, PSMC6, ANAPC5, CCNB3, NEK6, TDRD7, WT1, H3C2, MAP3K5, ANAPC1, HAUS4,
MYBL1, H2AC13, NFYC, STX1B, SUMO3, FANCM, CDK10, CETN2, SMC3, KIF5C, ALK, KHDRBS1, CRK, PRKG1, SNAI2, DUSP4, CEP131, SETD1A, RFC2, KCNJ1, HIPK2, DCTN1, HORMAD1, CDK4, POLR2A,
RANBP6, PSMB1, SET, DSN1, NPM3, KRT18, MASTL, MPHOSPH8, EGR1, SLC45A2, CALU, MAPKAPK3, RNF139, DKK1, DDX11, CBX7, RHOB, PABPC1, HAUS1, DUSP9, POLA1, CDK5, TPTE, RAD51, PTTG2,
EHMT2, MYO1G, PTGS1, STX1A, MCM5, KITLG, MTHFR, MYH4, RBMX, NAA15, CDC14B, ARPC1B, CD34, TUBB2A, KIF2C, FKBP10, WDR59, TBC1D31, CD68, CEP295, FBXL3, EHD4, CDCA8, NPM1

Kinase: AURKA (aurora kinase A)
